# mmu-miR-509-5p

Organism: Mus musculus
Source: Enrichr library miRTarBase 2017
Set type: experimentally supported targets of a microRNA
Resource: http://mirtarbase.mbc.nctu.edu.tw/

Genes (39):
- Abcb7 (ATP-binding cassette, sub-family B member 7)
- Arpc4 (actin related protein 2/3 complex, subunit 4)
- Bbs1 (Bardet-Biedl syndrome 1)
- Bcas2 (BCAS2 pre-mRNA processing factor)
- Bri3bp (Bri3 binding protein)
- Brip1 (BRCA1 interacting protein C-terminal helicase 1)
- Cflar (CASP8 and FADD-like apoptosis regulator)
- Chrnb4 (cholinergic receptor, nicotinic, beta polypeptide 4)
- Churc1 (churchill domain containing 1)
- Cxcr2 (C-X-C motif chemokine receptor 2)
- Cyp2e1 (cytochrome P450, family 2, subfamily e, polypeptide 1)
- Dusp26 (dual specificity phosphatase 26)
- Exosc2 (exosome component 2)
- H3c3 (H3 clustered histone 3)
- HLA-E
- Irak1 (interleukin-1 receptor-associated kinase 1)
- Klhl7 (kelch-like 7)
- Lcmt2 (leucine carboxyl methyltransferase 2)
- Man1b1 (mannosidase, alpha, class 1B, member 1)
- Mpv17 (MpV17 mitochondrial inner membrane protein)
- Mrpl11 (mitochondrial ribosomal protein L11)
- Mrpl9 (mitochondrial ribosomal protein L9)
- Mylk2 (myosin, light polypeptide kinase 2, skeletal muscle)
- Nip7 (NIP7, nucleolar pre-rRNA processing protein)
- Ogdh (oxoglutarate (alpha-ketoglutarate) dehydrogenase (lipoamide))
- Pdzd8 (PDZ domain containing 8)
- Plxnc1 (plexin C1)
- Pramel12 (PRAME like 12)
- Rab33b (RAB33B, member RAS oncogene family)
- Rs1 (retinoschisis (X-linked, juvenile) 1 (human))
- S100pbp (S100P binding protein)
- Sap18 (Sin3A-associated polypeptide 18)
- Slc25a34 (solute carrier family 25, member 34)
- Slc7a2 (solute carrier family 7 (cationic amino acid transporter, y+ system), member 2)
- Tapbpl (TAP binding protein-like)
- Tmem69 (transmembrane protein 69)
- Trim44 (tripartite motif-containing 44)
- Ttc9c (tetratricopeptide repeat domain 9C)
- Wdr89 (WD repeat domain 89)
